# PD083454

Organism: Homo sapiens
Source: Probes & Drugs

Targets (4):
- PIK3CA (phosphatidylinositol-4,5-bisphosphate 3-kinase catalytic subunit alpha): biochemical pActivity 6.72
- PIK3CG (phosphatidylinositol-4,5-bisphosphate 3-kinase catalytic subunit gamma): biochemical pActivity 5.84
- ATR (ATR checkpoint kinase): biochemical pActivity 5.11
- MTOR (mechanistic target of rapamycin kinase): cellular pActivity 9.7
